# DIDS

Organism: Homo sapiens
Source: Probes & Drugs

Targets (6):
- ANO1 (anoctamin 1): inhibitor
- CLCN6 (Cl-/H+ antiporter 6): blocker
- CLCN7 (Cl-/H+ antiporter 7): blocker; biochemical pActivity 4.4
- CLCNKA (chloride voltage-gated channel Ka): blocker
- CLCNKB (chloride voltage-gated channel Kb): blocker
- SLC4A1 (solute carrier family 4 member 1 (Diego blood group)): inhibitor; covalent
